# GOMF_COBALT_ION_BINDING

Organism: Homo sapiens
Source: MSigDB 2026.2.Hs, GO molecular function

cobalt ion binding

Members (5):
PML ANKLE1 BIRC5 NUDT16 MYT1L

Exact source: GO:0050897
